Organism: Homo sapiens
Source: Probes & Drugs

Targets (4):
- MAPT (microtubule associated protein tau): biochemical pActivity 4.65
- LMNA (lamin A/C): biochemical pActivity 4.6
- ALDH1A1 (aldehyde dehydrogenase 1 family member A1): biochemical pActivity 5.06
- AMPC: biochemical pActivity 5.7

Compound: WAY-276357
